# glomerular basement membrane development

Organism: Mus musculus
Source: miEAA, miRPathDB GO Biological process mature

microRNAs (1):
mmu-miR-1949
